Gene set: Drug metabolism
Species: Caenorhabditis elegans
Database: WormEnrichr library KEGG 2019
Set type: genes taking part in a curated pathway

Genes (72):
- fmo-4 (Flavin-containing monooxygenase)
- gst-36 (putative glutathione S-transferase gst-36)
- ndk-1 (Nucleoside diphosphate kinase)
- ugt-50 (Putative UDP-glucuronosyltransferase ugt-50;UDP-glucuronosyltransferase;glucuronosyltransferase)
- ugt-62 (UDP-glucuronosyltransferase)
- ugt-15 (UDP-glucuronosyltransferase)
- T22D1.3 (CBS domain-containing protein;Inosine-5'-monophosphate dehydrogenase)
- cest-33 (Esterase cest-33)
- gst-5 (glutathione transferase;putative glutathione S-transferase 5)
- gmps-1 (putative GMP synthase)
- F19B6.1 (Phosphoribosyltransferase domain-containing protein;Uridine kinase)
- dhp-1 (Dihydropyrimidinase 1)
- gst-11 (glutathione transferase)
- F40F8.1 (UMP-CMP kinase;UMP-CMP kinase 2)
- gstk-2 (Glutathione s-transferase kappa 2)
- gad-3 (putative aldehyde oxidase gad-3)
- ugt-46 (Putative UDP-glucuronosyltransferase ugt-46;glucuronosyltransferase)
- ugt-58 (Putative UDP-glucuronosyltransferase ugt-58)
- gsto-2 (putative glutathione transferase omega-2)
- dhp-2 (Dihydropyrimidinase 2)
- ugt-61 (UDP-glucuronosyltransferase)
- hap-1 (Inosine triphosphate pyrophosphatase)
- thk-1 (Thymidine kinase)
- gst-41 (glutathione transferase)
- fmo-3 (Flavin-containing monooxygenase)
- gst-23 (Glutathione S-transferase)
- upb-1 (Beta-ureidopropionase)
- gst-9 (putative glutathione S-transferase 9)
- cdd-1 (Cytidine deaminase)
- cdd-2 (Cytidine deaminase)
- ugt-6 (UDP-glucuronosyltransferase)
- ugt-55 (Putative UDP-glucuronosyltransferase ugt-55)
- adh-1 (Alcohol dehydrogenase 1)
- D2063.1 (alcohol dehydrogenase)
- ugt-48 (Putative UDP-glucuronosyltransferase ugt-48)
- gst-8 (putative glutathione S-transferase 8)
- ugt-23 (UDP-glucuronosyltransferase)
- fmo-1 (Flavin-containing monooxygenase)
- gsto-1 (Glutathione transferase omega-1)
- ugt-18 (UDP-glucuronosyltransferase)
- gst-1 (Glutathione S-transferase P)
- C29F7.3 (UMP-CMP kinase 1)
- dut-1 (dUTP diphosphatase)
- Y105E8B.9 (Beta-glucuronidase)
- fmo-5 (Flavin-containing monooxygenase)
- sodh-2 (Alcohol dehydrogenase 2)
- gst-25 (Glutathione S-transferase)
- gst-4 (Glutathione S-transferase 4)
- xdh-1 (xanthine dehydrogenase)
- gst-10 (Glutathione S-transferase P 10;glutathione transferase)
- umps-1 (Orotidine 5'-phosphate decarboxylase)
- gst-38 (glutathione transferase)
- gstk-1 (Glutathione S-transferase kappa 1)
- gst-3 (Glutathione S-transferase 3)
- adh-5 (Alcohol dehydrogenase class-3)
- ugt-56 (Putative UDP-glucuronosyltransferase ugt-56)
- C02D5.4 (Glutathione S-transferase omega)
- B0001.4 (putative uridine-cytidine kinase;uridine/cytidine kinase)
- fmo-2 (Flavin-containing monooxygenase)
- gst-6 (putative glutathione S-transferase 6)
- R05G6.5 (Uroporphyrinogen-III synthase)
- rnr-1 (Ribonucleoside-diphosphate reductase large subunit)
- hprt-1 (Hypoxanthine phosphoribosyltransferase)
- dpyd-1 (Dihydropyrimidine dehydrogenase)
- gst-44 (Glutathione S-transferase omega)
- upp-1 (Uridine and thymidine phosphorylase)
- rnr-2 (Ribonucleoside-diphosphate reductase small chain)
- ges-1 (Gut esterase 1)
- gst-30 (glutathione transferase)
- gst-2 (Glutathione S-transferase 2)
- gst-7 (putative glutathione S-transferase 7)
- cest-35.2 (Carboxylic ester hydrolase)
